Set: rhodopsin metabolic process
Species: Danio rerio
Database: FishEnrichr library Phenotype GeneRIF Predicted zscore
Set type: genes predicted for the term from their co-expression with genes already linked to it

Genes (73):
- rbp3 (retinol binding protein 3)
- dnaaf4 (dynein axonemal assembly factor 4)
- clstn1 (calsyntenin 1)
- gjd2b (gap junction protein delta 2b)
- aspm (assembly factor for spindle microtubules)
- six3b (SIX homeobox 3b)
- sema6d (semaphorin 6D)
- opn1lw2 (opsin 1 (cone pigments), long-wave-sensitive, 2)
- nrl (neural retina leucine zipper)
- gnb1a (G protein subunit beta 1a)
- gsdf (gonadal somatic cell derived factor)
- cdkl1 (cyclin dependent kinase like 1 (CDC2 related kinase))
- stk36 (serine/threonine kinase 36 (fused homolog, Drosophila))
- rnf213a (ring finger protein 213a)
- cep72 (centrosomal protein 72)
- grifin (galectin-related inter-fiber protein)
- irag2 (inositol 1,4,5-triphosphate receptor associated 2)
- thrb (thyroid hormone receptor beta)
- cdc14aa (cell division cycle 14Aa)
- piwil1 (piwi-like RNA-mediated gene silencing 1)
- drc4 (dynein regulatory complex subunit 4)
- cep290 (centrosomal protein 290)
- lrp2a (low density lipoprotein receptor-related protein 2a)
- sycp1 (synaptonemal complex protein 1)
- pi4kaa (phosphatidylinositol 4-kinase, catalytic, alpha a)
- gatd3l (glutamine amidotransferase class 1 domain containing 3, like)
- bbs1 (Bardet-Biedl syndrome 1)
- opn4.1 (opsin 4.1)
- prnpa (prion protein a (Kanno blood group))
- gnb5b (G protein subunit beta 5b)
- glra1 (glycine receptor, alpha 1)
- macf1a (microtubule actin crosslinking factor 1a)
- foxj1a (forkhead box J1a)
- slc2a10 (solute carrier family 2 member 10)
- cfap53 (cilia and flagella associated protein 53)
- ift88 (intraflagellar transport 88 homolog)
- cntn1b (contactin 1b)
- crb2a (crumbs cell polarity complex component 2a)
- camk1gb (calcium/calmodulin dependent protein kinase IGb)
- six7 (SIX homeobox 7)
- unc119a1 (unc-119 lipid binding chaperone a1)
- chrna6 (cholinergic receptor, nicotinic, alpha 6)
- crb1 (crumbs cell polarity complex component 1)
- pax6b (paired box 6b)
- camk2n2b (calcium/calmodulin dependent protein kinase II inhibitor 2b)
- eno2 (enolase 2)
- nme2a (NME/NM23 nucleoside diphosphate kinase 2a)
- cc2d2a (coiled-coil and C2 domain containing 2A)
- mlc1 (modulator of VRAC current 1)
- opn1lw1 (opsin 1 (cone pigments), long-wave-sensitive, 1)
- aldh1a2 (aldehyde dehydrogenase 1 family, member A2)
- elovl4b (ELOVL fatty acid elongase 4b)
- arl6 (ARF like GTPase 6)
- inaa (internexin neuronal intermediate filament protein, alpha a)
- abrab (actin binding Rho activating protein b)
- slc17a7a (solute carrier family 17 member 7a)
- hs3st3l (heparan sulfate (glucosamine) 3-O-sulfotransferase 3-like)
- ndrg1b (N-myc downstream regulated 1b)
- daw1 (dynein assembly factor with WD repeats 1)
- kif17 (kinesin family member 17)
- cetn4 (centrin 4)
- itgb8 (integrin subunit beta 8)
- rhol (rhodopsin, like)
- inab (internexin neuronal intermediate filament protein, alpha b)
- guca1ab.1 (guanylate cyclase activator 1Ab.1)
- gja10b (gap junction protein alpha 10 b)
- ndrg4 (NDRG family member 4)
- rho (rhodopsin)
- vsx1 (visual system homeobox 1 homolog, chx10-like)
- ift56 (intraflagellar transport 56)
- guca1c (guanylate cyclase activator 1C)
- opn1sw2 (opsin 1 (cone pigments), short-wave-sensitive 2)
- dmrt1 (doublesex and mab-3 related transcription factor 1)
